Phenotype: absent optic vesicle
Species: Mus musculus
Database: Mouse Genome Informatics, Mammalian Phenotype annotations of single-gene genotypes
Description: absence of the hollow outgrowth from the lateral aspects of the embryonic forebrain from which the retina and optic nerve develop
Identifier: MP:0006294
Synonyms: absent ocular vesicle; absent ophthalmic vesicle; absent vesicula ophthalmica
Parent terms: is a abnormal optic vesicle formation

Genes whose perturbation gives this phenotype (9):
- Rax (retina and anterior neural fold homeobox): Rax<tm1Mjam>/Rax<tm1Mjam> PMID:9177348
- Dkk1 (dickkopf WNT signaling pathway inhibitor 1): Dkk1<tm1Lmgd>/Dkk1<tm1Lmgd> PMID:17127040
- Folr1 (folate receptor alpha): Folr1<tm1Fnn>/Folr1<tm1Fnn> PMID:10508523
- Hacd2 (3-hydroxyacyl-CoA dehydratase 2): Hacd2<tm1b(EUCOMM)Hmgu>/Hacd2<tm1b(EUCOMM)Hmgu> PMID:36693621
- Six3 (sine oculis-related homeobox 3): Six3<tm1Gco>/Six3<tm1Gco> PMID:12569128
- Elp1 (elongator complex protein 1): Elp1<tm1Id>/Elp1<tm1Id> PMID:22046433; Elp1<tm1.1Id>/Elp1<tm1.1Id> PMID:22046433
- Tcof1 (treacle ribosome biogenesis factor 1): Tcof1<tm1Mjd>/Tcof1<+> PMID:10888597
- Otx2 (orthodenticle homeobox 2): Otx2<tm1Pas>/Otx2<tm1Pas> PMID:7588062
- Ptch1 (patched 1): Ptch1<wig>/Ptch1<wig> PMID:21305688
